Organism: Homo sapiens
Source: Enrichr library PFOCR Pathways 2023
Set type: genes read from a pathway figure of a published paper
Resource: https://pfocr.wikipathways.org/

Genes (29):
- ARG1 (arginase 1)
- BCL2 (BCL2 apoptosis regulator)
- CCL7 (C-C motif chemokine ligand 7)
- CDC42 (cell division cycle 42)
- EGF (epidermal growth factor)
- ENPP2 (ectonucleotide pyrophosphatase/phosphodiesterase 2)
- IL1A (interleukin 1 alpha)
- IL6 (interleukin 6)
- KLF5 (KLF transcription factor 5)
- KRAS (KRas proto-oncogene, GTPase)
- LCN2 (lipocalin 2)
- MDM2 (MDM2 proto-oncogene)
- MMP2 (matrix metallopeptidase 2)
- MMP9 (matrix metallopeptidase 9)
- MTOR (mechanistic target of rapamycin kinase)
- MYC (MYC proto-oncogene, bHLH transcription factor)
- MYD88 (MYD88 innate immune signal transduction adaptor)
- RAC1 (Rac family small GTPase 1)
- RECK (reversion inducing cysteine rich protein with kazal motifs)
- S100A4 (S100 calcium binding protein A4)
- SIRT1 (sirtuin 1)
- SMAD2 (SMAD family member 2)
- SMAD3 (SMAD family member 3)
- SMAD4 (SMAD family member 4)
- SOX9 (SRY-box transcription factor 9)
- SP1 (Sp1 transcription factor)
- TLR4 (toll like receptor 4)
- YAP1 (Yes1 associated transcriptional regulator)
- ZC3H12A (zinc finger CCCH-type containing 12A)

Gene set: PMC7551201 F2
Study: PMC7551201
